negative regulation of cholesterol efflux (GO:0090370)
Homo sapiens, miEAA, GO Annotations indirect mature

microRNAs (64):
hsa-miR-101-3p, hsa-miR-1207-5p, hsa-miR-128-3p, hsa-miR-1292-3p, hsa-miR-1471, hsa-miR-147a, hsa-miR-149-3p, hsa-miR-185-5p, hsa-miR-1913, hsa-miR-19b-3p, hsa-miR-218-1-3p, hsa-miR-218-5p, hsa-miR-223-5p, hsa-miR-28-5p, hsa-miR-297, hsa-miR-320a-3p, hsa-miR-320b, hsa-miR-320c, hsa-miR-320d, hsa-miR-320e, hsa-miR-324-3p, hsa-miR-331-3p, hsa-miR-335-5p, hsa-miR-342-3p, hsa-miR-365a-3p,
hsa-miR-365b-3p, hsa-miR-3937, hsa-miR-4306, hsa-miR-4313, hsa-miR-4429, hsa-miR-4644, hsa-miR-4688, hsa-miR-4693-3p, hsa-miR-4722-5p, hsa-miR-4728-5p, hsa-miR-4763-3p, hsa-miR-4768-3p, hsa-miR-4781-3p, hsa-miR-485-5p, hsa-miR-486-3p, hsa-miR-5189-3p, hsa-miR-548az-5p, hsa-miR-548t-5p, hsa-miR-567, hsa-miR-5692a, hsa-miR-582-5p, hsa-miR-595, hsa-miR-6089, hsa-miR-6504-3p, hsa-miR-6721-5p,
hsa-miR-6743-5p, hsa-miR-6783-5p, hsa-miR-6785-5p, hsa-miR-6818-5p, hsa-miR-6824-5p, hsa-miR-6825-5p, hsa-miR-6867-5p, hsa-miR-6882-3p, hsa-miR-6883-5p, hsa-miR-6887-3p, hsa-miR-7108-3p, hsa-miR-7112-5p, hsa-miR-877-5p, hsa-miR-92a-3p
